# GOBP_KYNURENIC_ACID_METABOLIC_PROCESS

Organism: Mus musculus
Source: MSigDB 2026.2.Mm, GO biological process

kynurenic acid metabolic process

Members (5):
Abcc4 Abcg2 Ido1 Kmo Kyat3

Exact source: GO:0034275
